Organism: Drosophila melanogaster
Source: Gene Ontology annotations
Aspect: molecular function
Evidence codes: IEA electronic annotation; ISM sequence model

Genes annotated directly (1):
- sud1 (sudestada1): enables, IEA; ISM

Genes annotated directly: enables, IEA (25):
CG11828, CG15539, CG15864, CG18231, CG18233, CG18234, CG18749, CG31013, CG31016, CG31524, CG32199, CG32201, CG34345, CG4174, CG9698, Hph, PH4alphaEFB, PH4alphaMP, PH4alphaNE1, PH4alphaNE2, PH4alphaNE3, PH4alphaPV, PH4alphaSG1, PH4alphaSG2, Plod

GO term: L-ascorbic acid binding
Binding to L-ascorbic acid, (2R)-2-[(1S)-1,2-dihydroxyethyl]-4-hydroxy-5-oxo-2,5-dihydrofuran-3-olate; L-ascorbic acid is vitamin C and has co-factor and anti-oxidant activities in many species.
Identifier: GO:0031418
Synonyms: L-ascorbate binding; vitamin C binding
Parent terms: is a vitamin binding; is a carboxylic acid binding; is a monosaccharide binding; is a heterocyclic compound binding
